endoplasmic reticulum-endosome membrane contact site
Rattus norvegicus, Gene Ontology annotations

A contact site between the endoplasmic reticulum membrane and the endosome membrane.

Identifier: GO:0140284
Synonyms: ER-endosome membrane contact site
Parent terms: is a endoplasmic reticulum-endolysosomal membrane contact site
Aspect: cellular component
Evidence codes: IBA biological aspect of ancestor; IEA electronic annotation; ISO sequence orthology

Genes annotated directly (9):
- Zfyve27 (zinc finger FYVE-type containing 27): is active in, ISO
- Stard3 (StAR-related lipid transfer domain containing 3): is active in, ISO | located in, ISO
- Stard3nl (STARD3 N-terminal like): located in, IEA; ISO
- Tmcc1 (transmembrane and coiled-coil domain family 1): located in, ISO
- Pdzd8 (PDZ domain containing 8): is active in, IEA; ISO | located in, IEA
- Osbpl10 (oxysterol binding protein-like 10): is active in, IEA; ISO
- Mospd2 (motile sperm domain containing 2): is active in, IBA | located in, IEA; ISO
- Osbpl9 (oxysterol binding protein-like 9): is active in, ISO
- Osbpl1a (oxysterol binding protein-like 1A): is active in, ISO
